Gene list: NIP7
Species: Saccharomyces cerevisiae
Database: YeastEnrichr library PPI Hubs BioGRID 2018
Set type: interaction partners of the named gene

Genes (60):
ARX1 BFR1 BRE5 BRX1 CIC1 DHH1 DIA2 ERP2 GIS2 GLC7 HAS1 INO4 LOC1 MAK11 MAK21 MSB2 NAB2 NOC2 NOC4 NOG1 NOP13 NOP15 NOP2 NOP53 NOP7
NOP8 NSA1 NSA2 NUG1 PUF2 PUF6 RCH1 RIX1 RIX7 RLP7 RPA135 RPC82 RPF2 RPL23A RPL27A RPL5 RPL7B RPL8B RPN11 RRP1 RRP17 RRP43 RRP5 SDO1 SLF1
SMT3 SPB4 SRO9 SSF1 UBC9 UBP3 ULP2 URB1 VAM6 YTM1
